GO term: dUMP catabolic process
Species: Mus musculus
Database: Gene Ontology annotations
Description: The chemical reactions and pathways resulting in the breakdown of dUMP, deoxyuridine (5'-)monophosphate.
Identifier: GO:0046079
Synonyms: dUMP breakdown; dUMP catabolism; dUMP degradation
Parent terms: is a pyrimidine deoxyribonucleoside monophosphate catabolic process; is a pyrimidine deoxyribonucleotide catabolic process; is a dUMP metabolic process
Aspect: biological process
Evidence codes: IDA direct assay; IEA electronic annotation; ISO sequence orthology

Genes annotated directly (8):
- Nt5c (5',3'-nucleotidase, cytosolic): involved in, IDA PMID:10681516; IEA
- Upp1 (uridine phosphorylase 1): involved in, IDA PMID:14154460
- Upp2 (uridine phosphorylase 2): involved in, IEA
- Nt5m (5',3'-nucleotidase, mitochondrial): acts upstream of or within, IDA PMID:12234672 | involved in, IEA; ISO
- Dpyd (dihydropyrimidine dehydrogenase): involved in, IDA PMID:5472365
- Dpys (dihydropyrimidinase): involved in, IDA PMID:5472365
- Upb1 (ureidopropionase, beta): involved in, IDA PMID:5472365
- Nt5c3 (5'-nucleotidase, cytosolic III): involved in, ISO
